Organism: Rattus norvegicus
Source: Rat Genome Database disease ontology annotations
Evidence codes: ISO sequence orthology

Genes annotated directly (13):
- Ccr5 (C-C motif chemokine receptor 5): ISO PMID:18292527
- Cd28 (Cd28 molecule): ISO PMID:20713624
- Cfb (complement factor B): ISO PMID:7921333
- Icam1 (intercellular adhesion molecule 1): ISO PMID:17003484
- Ido1 (indoleamine 2,3-dioxygenase 1): ISO PMID:27992577
- Il18 (interleukin 18): treatment, ISO PMID:28992214
- Il1b (interleukin 1 beta): treatment, ISO PMID:28992214
- Il1rl1 (interleukin 1 receptor-like 1): treatment, ISO PMID:28992214
- Il33 (interleukin 33): treatment, ISO PMID:28992214
- Mmp2 (matrix metallopeptidase 2): ISO PMID:19765107
- Mmp9 (matrix metallopeptidase 9): ISO PMID:19765107
- RT1-Db1 (RT1 class II, locus Db1): severity, ISO PMID:17325942
- Tnf (tumor necrosis factor): susceptibility, ISO PMID:17145373

Disease: paracoccidioidomycosis
A primary systemic mycosis that results in systemic fungal infection located in mucosa, located in lymph nodes, located in bone, located in skin or located in lungs, has material basis in Paracoccidioides brasiliensis.
Identifier: DOID:12662
Synonyms: mucocutaneous-lymphangitic paracoccidioidomycosis; paracoccidioidal mycosis; paracoccidioidomycoses; South American blastomycosis
Parent terms: is a cutaneous mycosis; is a primary systemic mycosis; is a bone disease; is a cellulitis; is a lung disease; is a lymph node disease
